Organism: Rattus norvegicus
Source: Gene Ontology annotations
Aspect: biological process
Evidence codes: IEA electronic annotation; IMP mutant phenotype; ISO sequence orthology; ISS sequence or structural similarity

Genes annotated directly (3):
- Rufy4 (RUN and FYVE domain containing 4): involved in, IEA; ISO
- Caly (calcyon neuron-specific vesicular protein): involved in, IMP PMID:29949458
- Rufy3 (RUN and FYVE domain containing 3): involved in, ISS; ISO

Further genes annotated to more specific terms (1):
- Mecp2 (methyl CpG binding protein 2)

GO term: positive regulation of retrograde axon cargo transport
Any process that activates or increases the frequency, rate or extent of retrograde axon cargo transport.
Identifier: GO:2001019
Synonyms: positive regulation of retrograde axonal transport
Parent terms: is a positive regulation of intracellular transport; is a regulation of retrograde axon cargo transport
Regulates: positively regulates retrograde axonal transport
Child terms with annotated genes: positive regulation of retrograde dense core granule transport (1)
